Transcription factor: NR1H2 (nuclear receptor subfamily 1 group H member 2)
Species: Homo sapiens
Database: ChEA3 tissue library, innate immunity
Content: genes co-expressed with the factor in samples of this tissue

Co-expressed genes (300):
LMF2, STXBP2, RALY, RAB4B, RNASEK, DNAJB12, EML3, RPS6KB2, GPSM3, IKBKG, GET3, OVCA2, NDUFAF3, CARD19, NADSYN1, NAA60, SLC10A3, ZDHHC12, HDAC10, DEDD2, CORO7, SPNS1, HPS1, KXD1, PIP4P1,
SSNA1, CHKB, RAB1B, RHOG, WBP2, MAF1, ABTB1, LTBR, SERTAD3, MAP3K11, ARF5, POLL, ARAF, YIF1B, COMMD5, FBXW5, ARPC1B, PNPLA2, COPE, ATP6V0E1, RELT, RPUSD1, CYB561D2, ATP6V0B, SHARPIN,
AD000671.6, AUP1, B3GALT4, RIN3, OAZ1, CHCHD2, ANAPC2, HSF1, ZNF524, PPP1R12C, ARPC4, GNPTG, SPI1, PRR13, COMT, PPP4C, TAFAZZIN, OTUB1, SLC3A2, GNA15, MPDU1, MVP, TOR2A, SLC66A2, ARRB2,
SHKBP1, CTDSP1, BAX, HIGD2A, GPAA1, KEAP1, TWF2, CIAO2B, HCLS1, SNAPC2, MTMR14, BCKDK, AP5Z1, VKORC1, TNFRSF14, TEPSIN, ARRDC1, RNPEPL1, B3GAT3, SURF1, ZBTB45, TOM1, GGA1, HPS6, THEMIS2,
PGAP6, ZFYVE27, TMED9, E4F1, ALDH16A1, PLIN3, TBC1D22A, IDH3G, DNAJC4, MRPL43, CDIPT, PILRA, TMEM219, ZNF787, MVB12A, CCNQ, CCDC28A, DGCR6L, SLX1B, FADD, TMUB1, AIP, RNH1, STYXL1, TMEM259,
URM1, SLC8B1, FMNL1, JTB, RHOT2, FASTK, VMA12, POLR2E, CPTP, TMEM147, C14orf119, APEX2, CLN3, TMEM205, ZNF707, DNASE1L1, UBE2J2, AAR2, EMC3, GMIP, GRN, VPS28, RAB34, ADRM1, NUBP1,
SLC66A1, GNB2, ETHE1, KDM8, ZNF668, TRAPPC1, CLCN7, CYC1, SUMO3, C11orf68, SPSB2, GSTO1, RBM42, TMEM256-PLSCR3, BRI3, BABAM1, ADAM8, ATG101, CCDC71, EIF3G, COX8A, HGS, DAGLB, ZNF511, BORCS8-MEF2B,
EIF1, TBXAS1, CAPNS1, AGPAT2, S100A10, COMMD7, PLD2, KIAA2013, ADAT3, EMC10, EGLN2, PUSL1, FBXL12, PFN1, DGAT1, CORO1B, ARRDC2, TMEM150A, STARD3, VPS16, PSENEN, DDX28, NME3, DDT, RFNG,
ARHGAP4, SPSB3, UQCRFS1, CYBA, TRABD, C6orf47, ATG4D, ILK, MAN2B1, SLC52A2, ACADS, CHMP6, ATOSB, UBL5, GSS, FERMT3, TAF6L, PYM1, SIPA1, DHRS7B, TMEM115, DRAP1, PFDN1, EFHD2, TRAPPC14,
TNFRSF1A, BCL7B, SDHB, LRCH4, DPP7, MYDGF, SLC25A11, PDE4A, HLA-C, GMFG, PGLS, PIGT, MIGA2, KLF16, IRF3, ZNF784, PSMA7, DCAF15, BIN3, PLEKHM1, MGAT1, GAK, SLC35B2, HLA-B, SCAND1,
FO538757.1, VPS11, THOC6, IRF5, EME2, IGFLR1, TALDO1, UNC13D, TMEM14C, CHFR, LYPLA2, WDR83OS, STK11IP, RANBP3, DUSP23, EIF3K, SERF2, NDUFS7, ASCC2, RING1, SIGIRR, CNPPD1, MIEN1, PNKP, SLC61A1,
WASHC1, RHBDD3, MUS81, REEP4, ARSA, TMEM141, COX14, MCRS1, LAMTOR5, TMEM208, UBL7, POLR2J, TSC22D4, RILP, PPP1R35, NAPA, GLI4, INTS11, GPX1, NDUFA8, NELFE, DOK1, HS1BP3, IMPDH1, LMAN2
